# Fibular hypoplasia

Organism: Homo sapiens
Source: Enrichr library DisGeNET
Set type: genes associated with a disease
Resource: https://www.disgenet.org

Genes (13):
AMER1 BMPR1B COL11A1 GDF5 GPC6 IFT122 INPPL1 PTH1R SF3B4 SLC35D1 SMOC1 SOX9 ZBTB16
